364 min post first-cleavage Ce
Caenorhabditis elegans, WormBase development annotations

The time period encompassing the 364th minute post first cleavage at 20 Centigrade with respect to Sulston's lineage tree.

Identifier: WBls:0000475
Parent terms: is a occurrent; is a C. elegans life stage occurring during bean embryo; part of bean embryo Ce

Genes expressed at this stage: WBPaper00040986 (56):
alr-1, ama-1, attf-4, C25D7.10, C50F7.5, cdc-5L, ceh-16, ceh-21, ceh-41, ceh-43, ceh-6, cep-1, cnd-1, dhhc-10, die-1, dsl-1, egl-27, egl-5, elt-1, elt-6, eor-1, F21D5.9, fkh-4, gadr-1, ges-1,
glp-1, lin-26, lin-39, lsy-27, mab-5, madf-10, mnm-2, moe-3, myrf-2, nfyb-1, nhr-171, nhr-23, nhr-25, nhr-49, nhr-68, nhr-69, pal-1, pgp-3, pha-4, R144.3, rad-54.L2, rbm-26, saeg-2, sdz-28, sup-37,
swsn-7, tbx-8, tps-2, ttx-3, unc-130, zip-8
